U-0126
Homo sapiens, Probes & Drugs

Targets (14):
- AKT1 (AKT serine/threonine kinase 1): cellular pActivity 4.22
- ALDH1A1 (aldehyde dehydrogenase 1 family member A1): biochemical pActivity 4.53
- BRAF (B-Raf proto-oncogene, serine/threonine kinase): biochemical pActivity 6.6
- FFP: biochemical pActivity 4.53
- FTL (ferritin light chain): biochemical pActivity 4.5
- MAP2K1 (mitogen-activated protein kinase kinase 1): biochemical pActivity 6.3
- MAP2K2 (mitogen-activated protein kinase kinase 2): biochemical pActivity 7.24
- MAP3K1 (mitogen-activated protein kinase kinase kinase 1): inhibitor
- MAP3K2 (mitogen-activated protein kinase kinase kinase 2): inhibitor
- MAPK14 (mitogen-activated protein kinase 14): biochemical pActivity 4.26
- MAPKAPK5 (MAPK activated protein kinase 5): biochemical pActivity 4.3; cellular pActivity 4.3
- MAPT (microtubule associated protein tau): biochemical pActivity 4.75
- MDH2 (malate dehydrogenase 2): biochemical pActivity 4.0
- RAF1 (Raf-1 proto-oncogene, serine/threonine kinase): cellular pActivity 6.54
